Gene set: ccl3l1
Organism: Homo sapiens
Source: Harmonizome dataset GeneRIF Biological Term Annotations
Set type: biological term
Association: gene-biological term associations from literature-supported statements describing functions of genes
Measurement: association by literature curation
chemokine (C-C motif) ligand 3-like 1. This gene is one of several cytokine genes that are clustered on the q-arm of chromosome 17. Cytokines are a family of secreted proteins that function in inflammatory and immunoregulatory processes. The protein encoded by this gene binds to several chemokine receptors, including chemokine binding protein 2 and chemokine (C-C motif) receptor 5 (CCR5). CCR5 is a co-receptor for HIV, and binding of this protein to CCR5 inhibits HIV entry. The copy number of this gene varies among individuals, where most individuals have one to six copies, and a minority of individuals have zero or more than six copies. There are conflicting reports about copy number variation of this gene and its correlation to disease susceptibility. This record represents one of two copies that are present on the ALT_REF_LOCI_2 alternate haplotype of the GRCh38 human reference genome assembly. Alternative splicing of this gene results in multiple transcript variants. [provided by RefSeq, Apr 2014] (NCBI Entrez Gene Database, 6349)

Genes (9):
CCL4L2, CCR5, FCGR3B, C4A, CCL3L1, DEFB4A, IL10, CCL3, CCL4L1
